GO term: cellular response to reactive oxygen species
Species: Candida parapsilosis CDC317
Database: Gene Ontology annotations
Description: Any process that results in a change in state or activity of a cell (in terms of movement, secretion, enzyme production, gene expression, etc.) as a result of a reactive oxygen species stimulus. Reactive oxygen species include singlet oxygen, superoxide, and oxygen free radicals.
Identifier: GO:0034614
Synonyms: cellular response to active oxygen species; cellular response to AOS; cellular response to reactive oxidative species; cellular response to reactive oxygen intermediate; cellular response to ROI; cellular response to ROS
Parent terms: is a response to reactive oxygen species; is a cellular response to oxidative stress; is a cellular response to oxygen-containing compound
Child terms with annotated genes: cellular response to hydrogen peroxide (5); cellular response to oxygen radical (3)
Aspect: biological process
Evidence codes: IEA electronic annotation

Genes annotated directly (1):
- TRX1 (thioredoxin): acts upstream of or within, IEA

Further genes annotated to more specific terms (8):
- CCS1 (copper chaperone)
- CPAR2_207780 (catalase)
- CPAR2_404840 (peroxiredoxin)
- CPAR2_603150 (glutathione peroxidase)
- GLR1 (glutathione-disulfide reductase)
- OLE1 (stearoyl-CoA 9-desaturase)
- SOD2 (superoxide dismutase)
- TRR1 (thioredoxin-disulfide reductase)
